Gene set: lipopeptide binding
Species: Homo sapiens
Database: Harmonizome dataset GO Molecular Function Annotations 2015
Description: Interacting selectively and non-covalently with a lipopeptide, any of a group of organic compounds comprising two or more amino acids linked by peptide bonds and containing a nonprotein group consisting of a lipid or lipids. (Gene Ontology, GO_0071723)
Link: http://amigo.geneontology.org/amigo/term/GO:0071723
Set type: molecular function

Genes (7):
TLR2, CD1B, TLR6, CD1A, CD1E, CD1D, CD1C
